# PD082427

Organism: Homo sapiens
Source: Probes & Drugs

Targets (4):
- EGFR (epidermal growth factor receptor): cellular pActivity 8.34
- ERBB2 (erb-b2 receptor tyrosine kinase 2): cellular pActivity 7.16
- ERBB4 (erb-b2 receptor tyrosine kinase 4): cellular pActivity 7.23
- FBP1 (fructose-bisphosphatase 1): biochemical pActivity 5.68
